lipoprotein metabolic process
Rattus norvegicus, Gene Ontology annotations

The chemical reactions and pathways involving any conjugated, water-soluble protein in which the covalently attached nonprotein group consists of a lipid or lipids.

Identifier: GO:0042157
Synonyms: lipoprotein metabolism
Parent terms: is a protein metabolic process
Child terms with annotated genes: lipoprotein biosynthetic process (21); lipoprotein catabolic process (10); lipoprotein modification (1)
Aspect: biological process
Evidence codes: IBA biological aspect of ancestor; IDA direct assay; IEA electronic annotation; IMP mutant phenotype; ISO sequence orthology; TAS traceable author statement

Genes annotated directly (8):
- Apoa2 (apolipoprotein A2): acts upstream of or within, ISO | involved in, IEA
- Apoc1 (apolipoprotein C1): involved in, TAS PMID:10073946; IEA
- Apoe (apolipoprotein E): acts upstream of or within, ISO | involved in, IDA PMID:2492020; IEA
- Lcat (lecithin cholesterol acyltransferase): involved in, IDA PMID:3918579; IEA
- Mttp (microsomal triglyceride transfer protein): acts upstream of or within, ISO | involved in, IDA PMID:11830580; IBA; IEA
- Npc1l1 (NPC1 like intracellular cholesterol transporter 1): involved in, ISO
- Olr1 (oxidized low density lipoprotein receptor 1): involved in, IMP PMID:12435393; IBA
- Ppara (peroxisome proliferator activated receptor alpha): involved in, IMP PMID:15537571

Genes annotated directly: involved in, IEA (13):
- Apoa1 (apolipoprotein A1)
- Apold1 (apolipoprotein L domain containing 1)
- Apol7bl1 (apolipoprotein L7b like 1)
- Apoc3 (apolipoprotein C3)
- Apoa5 (apolipoprotein A5)
- Apol7a (apolipoprotein L7A)
- Apol9a (apolipoprotein L9a)
- LOC120093819 (apolipoprotein L3-like)
- Apoa4 (apolipoprotein A4)
- Apol9a-Apol7a (Apol9a-Apol7a readthrough)
- Apol2 (apolipoprotein L2)
- Apol3l1 (apolipoprotein L3 like 1)
- Apol11a (apolipoprotein L11a)

Genes annotated directly: acts upstream of or within, ISO (10):
Abca1, Apob, Apobec1, Apom, Etnppl, Fabp1, Gpr146, Ldlr, Pcsk9, Scp2

Further genes annotated to more specific terms (23):
Abhd10, Alox12b, Apoc2, Atm, Ctsd, Glul, Ins2, Lipa, Lypla1, Mboat4, Nmt1, Ppm1a, Ppm1b, Ppt1, Samd1, Selenok, Ugcg, Zdhhc12, Zdhhc15, Zdhhc17, Zdhhc18, Zdhhc2, Zdhhc7
